GLI2 (GLI family zinc finger 2)
Homo sapiens, ChEA3 tissue library, heart

Content: genes co-expressed with the factor in samples of this tissue

Co-expressed genes (300):
ZFHX2, KRT18, RP11-501C14.7, ZBTB39, DRC2, DCLRE1B, GPR19, LSM12P1, BRPF3, NRP2, GPR50, FOLR1, CIT, RRM2, BRAP, CSNK2A2, TET3, SLBP, PHGDH, PPP1R10, FERMT1, AFF2, LYPD6, SENP1, GLI3,
AJUBA, BTF3L4, CYP2F2P, SGPL1, DCDC2B, NKX3-1, RP11-567G24.1, HASPIN, TP53I11, ACTL8, EPHB2, RAN, BNIP3P27, CHST11, RPS3AP43, PRIM1, NEMP1, ARL4C, DYNLL1, PSTK, DPY19L2P5, DUSP12, GPR179, RFC5, BMPER,
CBLN2, ASIC1, SLC6A2, KLF3P1, MARS1, H2AZ1, NUCLEOLINP1, CDK4, SAP130, H2AC16, SHMT2, CREB3L2, FSHR, LANCL2, RHOA, RFWD3, JTBP1, TBX4, SLC35B4, CSRP2, CTC-421K24.1, NPAS4, ARHGAP19-SLIT1, PRKD1, USP42,
CYB5R2, RP11-8H2.1, ARSDP1, POM121C, FBXL14, ATP6V0A2, ALG8, ENO1P2, HMGXB4, ISL1, RP11-175P13.3, PIANP, HIC2, CASP2, URB2, SYT10, ZNF473, CDC6, GINS1, RP11-697E2.7, RPS3AP34, RP11-107F6.4, AC009014.3, INHBE, DHFRP1,
VN1R81P, EIF2B1, NCAPH, NOS1AP, HNRNPUL1, CHAMP1, SLC7A1, RP5-864K19.6, CEP72, SLFNL1, PCK2, SLC25A17, ENPP7P5, HJURP, FBLN7, RPS12P27, TCF7L2, PABPC1P1, DDX55, FOXF2, RIOK1, DTYMK, NUP214, RAB8A, TULP3,
SPDL1, PSAT1, HACD3, AC008264.4, RAD51AP1, EP400, EPX, SKA1, RPS6P25, SLC5A7, ZSWIM6, RP11-792A8.3, TBP, OR7E7P, KIF4A, INSM1, SMARCD1, FAM167A, PABPC1, TMEM88, SP1, AMER3, DDIAS, RP11-62J1.3, LYPD6B,
LEF1, COPS7B, DLG5, SPRING1, JAG1, POLR3B, APEX1, YTHDF1, C1orf226, ETV5, ESPL1, KIF24, DIAPH3, CYP2T1P, ISG20L2, ZC4H2, ANKRD61, HEATR6, ETV7, DADB-127H9.10, SH3BP4, CDCA3, SKP2, PGLYRP4, DLEU7,
ZSCAN22, POM121, RPL6, CTCF, FBXW8, RP11-615I2.3, ZSCAN25, STOX1, MINAR1, RP11-8P13.1, ENC1, ALX1, SRSF2, ELOF1, ZNF746, ZNF93, PHC1P1, PSPC1, GINS2, SLC16A9, PSMC3IP, DNAJC19P8, POLE, TLCD3A, DNAH10,
SIMC1, AAAS, IKZF4, ZNF280B, RACGAP1, SRSF3, RDH12, SLC2A3, PSTPIP2, CHEK1, UMPS, DCAKD, PANX2, DTL, LRRN1, MASTL, CSRNP2, FAM234B, CENPS, AGKP1, MTHFD2, ZNF134, MCM10, FAM89A, DDX20,
YARS1, CACNG4, PIP5K1A, PCNPP1, FOXM1, POLR3C, ANKRD11, CDC25A, TRIM71, CBX5, RFC3, CDC45, KCNA1, EZH2, EFNA4, ODC1, KMT2D, MAT2A, PLAGL2, NBR2, OTX1, SHBG, HLCS, PAICS, RP11-90D4.4,
ASS1P12, LOC102724560, GTSE1, XPOT, SRC, LAMA1, NEO1, ZNF695, RPS11P5, OTUB2, TBL1Y, SETP10, CCDC77, SPDYE22P, SKA3, BAZ1B, RP11-155G14.5, KIF23, TIMELESS, RNF4, PLEKHA8P1, TMBIM6, ARID1A, WNT1, NIP7,
MREG, INA, RNF34, CTTNBP2, FBXO5, NUP50, SLC29A3, SCAF4, RP11-43D4.2, EXO1, PRR11, RP11-129B9.1, CFAP298, E2F3, NID2, COL2A1, SMARCA4, UGT3A1, SIAH3, KIAA0753, RP11-201O14.1, CSE1L, DCTN5, MAP3K12, FARP1
